Phenotype: resistance to chemicals: decreased (chromium trioxide) (part 2 of 2)
Species: Saccharomyces cerevisiae S288C
Database: Saccharomyces Genome Database phenotype annotations
Parent terms: is a resistance to chemicals: decreased

Genes whose perturbation gives this phenotype, continued:
- VTC1 (Vtc1p): null, homozygous diploid, systematic mutation set, growth impaired by at least 50% relative to wt upon exposure to hexavalent chromium [Cr(vi)] PMID:27146641
- SNU66: null, homozygous diploid, systematic mutation set, growth impaired by at least 50% relative to wt upon exposure to hexavalent chromium [Cr(vi)] PMID:27146641
- STB5 (Stb5p): null, homozygous diploid, systematic mutation set, growth impaired by at least 50% relative to wt upon exposure to hexavalent chromium [Cr(vi)] PMID:27146641
- CLB2: null, homozygous diploid, systematic mutation set, growth impaired by at least 50% relative to wt upon exposure to hexavalent chromium [Cr(vi)] PMID:27146641
- VPS53: null, homozygous diploid, systematic mutation set, growth impaired by at least 50% relative to wt upon exposure to hexavalent chromium [Cr(vi)] PMID:27146641
- FET3: null, homozygous diploid, systematic mutation set, growth impaired by at least 50% relative to wt upon exposure to hexavalent chromium [Cr(vi)] PMID:27146641
- EFM2: null, homozygous diploid, systematic mutation set, growth impaired by at least 50% relative to wt upon exposure to hexavalent chromium [Cr(vi)] PMID:27146641
- PAT1: null, homozygous diploid, systematic mutation set, growth impaired by at least 50% relative to wt upon exposure to hexavalent chromium [Cr(vi)] PMID:27146641
- SRS2: null, homozygous diploid, systematic mutation set, growth impaired by at least 50% relative to wt upon exposure to hexavalent chromium [Cr(vi)] PMID:27146641
- FKH2: null, homozygous diploid, systematic mutation set, growth impaired by at least 50% relative to wt upon exposure to hexavalent chromium [Cr(vi)] PMID:27146641
- CSM1: null, homozygous diploid, systematic mutation set, growth impaired by at least 50% relative to wt upon exposure to hexavalent chromium [Cr(vi)] PMID:27146641
- YIM1: null, homozygous diploid, systematic mutation set, growth impaired by at least 50% relative to wt upon exposure to hexavalent chromium [Cr(vi)] PMID:27146641
- PFK2: null, homozygous diploid, systematic mutation set, growth impaired by at least 50% relative to wt upon exposure to hexavalent chromium [Cr(vi)] PMID:27146641
- IRC4: null, homozygous diploid, systematic mutation set, growth impaired by at least 50% relative to wt upon exposure to hexavalent chromium [Cr(vi)] PMID:27146641
- YPR123C: null, homozygous diploid, systematic mutation set, growth impaired by at least 50% relative to wt upon exposure to hexavalent chromium [Cr(vi)] PMID:27146641
- YPR150W: null, homozygous diploid, systematic mutation set, growth impaired by at least 50% relative to wt upon exposure to hexavalent chromium [Cr(vi)] PMID:27146641
- NCS2: null, homozygous diploid, systematic mutation set, growth impaired by at least 50% relative to wt upon exposure to hexavalent chromium [Cr(vi)] PMID:27146641
- HCM1: null, homozygous diploid, systematic mutation set, growth impaired by at least 50% relative to wt upon exposure to hexavalent chromium [Cr(vi)] PMID:27146641
- DID2: null, homozygous diploid, systematic mutation set, growth impaired by at least 50% relative to wt upon exposure to hexavalent chromium [Cr(vi)] PMID:27146641
- FCY2: null, homozygous diploid, systematic mutation set, growth impaired by at least 50% relative to wt upon exposure to hexavalent chromium [Cr(vi)] PMID:27146641
- YHL005C: null, homozygous diploid, systematic mutation set, growth impaired by at least 50% relative to wt upon exposure to hexavalent chromium [Cr(vi)] PMID:27146641
- RXT3: null, homozygous diploid, systematic mutation set, growth impaired by at least 50% relative to wt upon exposure to hexavalent chromium [Cr(vi)] PMID:27146641
- SBH2: null, homozygous diploid, systematic mutation set, growth impaired by at least 50% relative to wt upon exposure to hexavalent chromium [Cr(vi)] PMID:27146641
- SGS1: null, homozygous diploid, systematic mutation set, growth impaired by at least 50% relative to wt upon exposure to hexavalent chromium [Cr(vi)] PMID:27146641
- PYK2: null, homozygous diploid, systematic mutation set, growth impaired by at least 50% relative to wt upon exposure to hexavalent chromium [Cr(vi)] PMID:27146641
- BUD31: null, homozygous diploid, systematic mutation set, growth impaired by at least 50% relative to wt upon exposure to hexavalent chromium [Cr(vi)] PMID:27146641
- MTG1: null, homozygous diploid, systematic mutation set, growth impaired by at least 50% relative to wt upon exposure to hexavalent chromium [Cr(vi)] PMID:27146641
- AEP2: null, homozygous diploid, systematic mutation set, growth impaired by at least 50% relative to wt upon exposure to hexavalent chromium [Cr(vi)] PMID:27146641
- VPS33: null, homozygous diploid, systematic mutation set, growth impaired by at least 50% relative to wt upon exposure to hexavalent chromium [Cr(vi)] PMID:27146641
- XRN1: null, homozygous diploid, systematic mutation set, growth impaired by at least 50% relative to wt upon exposure to hexavalent chromium [Cr(vi)] PMID:27146641
- RRM3: null, homozygous diploid, systematic mutation set, growth impaired by at least 50% relative to wt upon exposure to hexavalent chromium [Cr(vi)] PMID:27146641
- YBR277C: null, homozygous diploid, systematic mutation set, growth impaired by at least 50% relative to wt upon exposure to hexavalent chromium [Cr(vi)] PMID:27146641
- SNF7 (ESCRT-III subunit protein SNF7): null, homozygous diploid, systematic mutation set, growth impaired by at least 50% relative to wt upon exposure to hexavalent chromium [Cr(vi)] PMID:27146641
- YIM2: null, homozygous diploid, systematic mutation set, growth impaired by at least 50% relative to wt upon exposure to hexavalent chromium [Cr(vi)] PMID:27146641
- PTP3: null, homozygous diploid, systematic mutation set, growth impaired by at least 50% relative to wt upon exposure to hexavalent chromium [Cr(vi)] PMID:27146641
- COG8: null, homozygous diploid, systematic mutation set, growth impaired by at least 50% relative to wt upon exposure to hexavalent chromium [Cr(vi)] PMID:27146641
- POP2: null, homozygous diploid, systematic mutation set, growth impaired by at least 50% relative to wt upon exposure to hexavalent chromium [Cr(vi)] PMID:27146641
- SNF8: null, homozygous diploid, systematic mutation set, growth impaired by at least 50% relative to wt upon exposure to hexavalent chromium [Cr(vi)] PMID:27146641
- MRPL24: null, homozygous diploid, systematic mutation set, growth impaired by at least 50% relative to wt upon exposure to hexavalent chromium [Cr(vi)] PMID:27146641
- FIR1: null, homozygous diploid, systematic mutation set, growth impaired by at least 50% relative to wt upon exposure to hexavalent chromium [Cr(vi)] PMID:27146641
- CLB5: null, homozygous diploid, systematic mutation set, growth impaired by at least 50% relative to wt upon exposure to hexavalent chromium [Cr(vi)] PMID:27146641
- YEN1: null, homozygous diploid, systematic mutation set, growth impaired by at least 50% relative to wt upon exposure to hexavalent chromium [Cr(vi)] PMID:27146641
- ATG11: null, homozygous diploid, systematic mutation set, growth impaired by at least 50% relative to wt upon exposure to hexavalent chromium [Cr(vi)] PMID:27146641
- VPS8: null, homozygous diploid, systematic mutation set, growth impaired by at least 50% relative to wt upon exposure to hexavalent chromium [Cr(vi)] PMID:27146641
- VPS54: null, homozygous diploid, systematic mutation set, growth impaired by at least 50% relative to wt upon exposure to hexavalent chromium [Cr(vi)] PMID:27146641
- HUR1: null, homozygous diploid, systematic mutation set, growth impaired by at least 50% relative to wt upon exposure to hexavalent chromium [Cr(vi)] PMID:27146641
- ELO2: null, homozygous diploid, systematic mutation set, growth impaired by at least 50% relative to wt upon exposure to hexavalent chromium [Cr(vi)] PMID:27146641
- VPS36: null, homozygous diploid, systematic mutation set, growth impaired by at least 50% relative to wt upon exposure to hexavalent chromium [Cr(vi)] PMID:27146641
- HAC1: null, homozygous diploid, systematic mutation set, growth impaired by at least 50% relative to wt upon exposure to hexavalent chromium [Cr(vi)] PMID:27146641
- VMA3: null, homozygous diploid, systematic mutation set, growth impaired by at least 50% relative to wt upon exposure to hexavalent chromium [Cr(vi)] PMID:27146641
- ZRG8: null, homozygous diploid, systematic mutation set, growth impaired by at least 50% relative to wt upon exposure to hexavalent chromium [Cr(vi)] PMID:27146641
- BUL1: null, homozygous diploid, systematic mutation set, growth impaired by at least 50% relative to wt upon exposure to hexavalent chromium [Cr(vi)] PMID:27146641
- ALG9: null, homozygous diploid, systematic mutation set, growth impaired by at least 50% relative to wt upon exposure to hexavalent chromium [Cr(vi)] PMID:27146641
- UBP11: null, homozygous diploid, systematic mutation set, growth impaired by at least 50% relative to wt upon exposure to hexavalent chromium [Cr(vi)] PMID:27146641
- RIM13: null, homozygous diploid, systematic mutation set, growth impaired by at least 50% relative to wt upon exposure to hexavalent chromium [Cr(vi)] PMID:27146641
- SKI2: null, homozygous diploid, systematic mutation set, growth impaired by at least 50% relative to wt upon exposure to hexavalent chromium [Cr(vi)] PMID:27146641
- VPS16: null, homozygous diploid, systematic mutation set, growth impaired by at least 50% relative to wt upon exposure to hexavalent chromium [Cr(vi)] PMID:27146641
- CCR4: null, homozygous diploid, systematic mutation set, growth impaired by at least 50% relative to wt upon exposure to hexavalent chromium [Cr(vi)] PMID:27146641
- YFL040W: null, homozygous diploid, systematic mutation set, growth impaired by at least 50% relative to wt upon exposure to hexavalent chromium [Cr(vi)] PMID:27146641
- PKR1: null, homozygous diploid, systematic mutation set, growth impaired by at least 50% relative to wt upon exposure to hexavalent chromium [Cr(vi)] PMID:27146641
- YDL068W: null, homozygous diploid, systematic mutation set, growth impaired by at least 50% relative to wt upon exposure to hexavalent chromium [Cr(vi)] PMID:27146641
- SNF1: null, homozygous diploid, systematic mutation set, growth impaired by at least 50% relative to wt upon exposure to hexavalent chromium [Cr(vi)] PMID:27146641
- SAP30: null, homozygous diploid, systematic mutation set, growth impaired by at least 50% relative to wt upon exposure to hexavalent chromium [Cr(vi)] PMID:27146641
- RAD50: null, homozygous diploid, systematic mutation set, growth impaired by at least 50% relative to wt upon exposure to hexavalent chromium [Cr(vi)] PMID:27146641
- UBP6: null, homozygous diploid, systematic mutation set, growth impaired by at least 50% relative to wt upon exposure to hexavalent chromium [Cr(vi)] PMID:27146641
- NUP133: null, homozygous diploid, systematic mutation set, growth impaired by at least 50% relative to wt upon exposure to hexavalent chromium [Cr(vi)] PMID:27146641
- PHO86 (Pho86p): null, homozygous diploid, systematic mutation set, growth impaired by at least 50% relative to wt upon exposure to hexavalent chromium [Cr(vi)] PMID:27146641
- THI21: null, homozygous diploid, systematic mutation set, growth impaired by at least 50% relative to wt upon exposure to hexavalent chromium [Cr(vi)] PMID:27146641
- YFL015C: null, homozygous diploid, systematic mutation set, growth impaired by at least 50% relative to wt upon exposure to hexavalent chromium [Cr(vi)] PMID:27146641
- CBR1: null, homozygous diploid, systematic mutation set, growth impaired by at least 50% relative to wt upon exposure to hexavalent chromium [Cr(vi)] PMID:27146641
- YFH7: null, homozygous diploid, systematic mutation set, growth impaired by at least 50% relative to wt upon exposure to hexavalent chromium [Cr(vi)] PMID:27146641
- DEG1: null, homozygous diploid, systematic mutation set, growth impaired by at least 50% relative to wt upon exposure to hexavalent chromium [Cr(vi)] PMID:27146641
- ELP4: null, homozygous diploid, systematic mutation set, growth impaired by at least 50% relative to wt upon exposure to hexavalent chromium [Cr(vi)] PMID:27146641
- SEC22 (SNAP receptor SEC22): null, homozygous diploid, systematic mutation set, growth impaired by at least 50% relative to wt upon exposure to hexavalent chromium [Cr(vi)] PMID:27146641
- BIM1: null, homozygous diploid, systematic mutation set, growth impaired by at least 50% relative to wt upon exposure to hexavalent chromium [Cr(vi)] PMID:27146641
- YDL050C: null, homozygous diploid, systematic mutation set, growth impaired by at least 50% relative to wt upon exposure to hexavalent chromium [Cr(vi)] PMID:27146641
- RAD54: null, homozygous diploid, systematic mutation set, growth impaired by at least 50% relative to wt upon exposure to hexavalent chromium [Cr(vi)] PMID:27146641
- NAB6: null, homozygous diploid, systematic mutation set, growth impaired by at least 50% relative to wt upon exposure to hexavalent chromium [Cr(vi)] PMID:27146641
- IKI3: null, homozygous diploid, systematic mutation set, growth impaired by at least 50% relative to wt upon exposure to hexavalent chromium [Cr(vi)] PMID:27146641
- PAU5: null, homozygous diploid, systematic mutation set, growth impaired by at least 50% relative to wt upon exposure to hexavalent chromium [Cr(vi)] PMID:27146641
- YER087C-A: null, homozygous diploid, systematic mutation set, growth impaired by at least 50% relative to wt upon exposure to hexavalent chromium [Cr(vi)] PMID:27146641
- STP22: null, homozygous diploid, systematic mutation set, growth impaired by at least 50% relative to wt upon exposure to hexavalent chromium [Cr(vi)] PMID:27146641
- SKY1: null, homozygous diploid, systematic mutation set, growth impaired by at least 50% relative to wt upon exposure to hexavalent chromium [Cr(vi)] PMID:27146641
- SER3: null, homozygous diploid, systematic mutation set, growth impaired by at least 50% relative to wt upon exposure to hexavalent chromium [Cr(vi)] PMID:27146641
- RPS27B: null, homozygous diploid, systematic mutation set, growth impaired by at least 50% relative to wt upon exposure to hexavalent chromium [Cr(vi)] PMID:27146641
- VPS1: null, homozygous diploid, systematic mutation set, growth impaired by at least 50% relative to wt upon exposure to hexavalent chromium [Cr(vi)] PMID:27146641
- YFL032W: null, homozygous diploid, systematic mutation set, growth impaired by at least 50% relative to wt upon exposure to hexavalent chromium [Cr(vi)] PMID:27146641
- GAS1 (1,3-beta-glucanosyltransferase GAS1): null, homozygous diploid, systematic mutation set, growth impaired by at least 50% relative to wt upon exposure to hexavalent chromium [Cr(vi)] PMID:27146641
- VRL1 (Vrl1p): null, homozygous diploid, systematic mutation set, growth impaired by at least 50% relative to wt upon exposure to hexavalent chromium [Cr(vi)] PMID:27146641
- RAD27 (multifunctional nuclease RAD27): null, homozygous diploid, systematic mutation set, growth impaired by at least 50% relative to wt upon exposure to hexavalent chromium [Cr(vi)] PMID:27146641
- ESC1: null, homozygous diploid, systematic mutation set, growth impaired by at least 50% relative to wt upon exposure to hexavalent chromium [Cr(vi)] PMID:27146641
- FIT2: null, homozygous diploid, systematic mutation set, growth impaired by at least 50% relative to wt upon exposure to hexavalent chromium [Cr(vi)] PMID:27146641
- SLZ1: null, homozygous diploid, systematic mutation set, growth impaired by at least 50% relative to wt upon exposure to hexavalent chromium [Cr(vi)] PMID:27146641
- MRC1: null, homozygous diploid, systematic mutation set, growth impaired by at least 50% relative to wt upon exposure to hexavalent chromium [Cr(vi)] PMID:27146641
- PFK1: null, homozygous diploid, systematic mutation set, growth impaired by at least 50% relative to wt upon exposure to hexavalent chromium [Cr(vi)] PMID:27146641
- GET4: null, homozygous diploid, systematic mutation set, growth impaired by at least 50% relative to wt upon exposure to hexavalent chromium [Cr(vi)] PMID:27146641
- VAM6: null, homozygous diploid, systematic mutation set, growth impaired by at least 50% relative to wt upon exposure to hexavalent chromium [Cr(vi)] PMID:27146641
- BEM4: null, homozygous diploid, systematic mutation set, growth impaired by at least 50% relative to wt upon exposure to hexavalent chromium [Cr(vi)] PMID:27146641
- SLM3: null, homozygous diploid, systematic mutation set, growth impaired by at least 50% relative to wt upon exposure to hexavalent chromium [Cr(vi)] PMID:27146641
- YDR442W: null, homozygous diploid, systematic mutation set, growth impaired by at least 50% relative to wt upon exposure to hexavalent chromium [Cr(vi)] PMID:27146641
- GDS1: null, homozygous diploid, systematic mutation set, growth impaired by at least 50% relative to wt upon exposure to hexavalent chromium [Cr(vi)] PMID:27146641
- DYN3: null, homozygous diploid, systematic mutation set, growth impaired by at least 50% relative to wt upon exposure to hexavalent chromium [Cr(vi)] PMID:27146641
